Gene list: AKR1C1
Species: Homo sapiens
Database: Harmonizome dataset Pathway Commons Protein-Protein Interactions
Description: aldo-keto reductase family 1, member C1. This gene encodes a member of the aldo/keto reductase superfamily, which consists of more than 40 known enzymes and proteins. These enzymes catalyze the conversion of aldehydes and ketones to their corresponding alcohols by utilizing NADH and/or NADPH as cofactors. The enzymes display overlapping but distinct substrate specificity. This enzyme catalyzes the reaction of progesterone to the inactive form 20-alpha-hydroxy-progesterone. This gene shares high sequence identity with three other gene members and is clustered with those three genes at chromosome 10p15-p14. [provided by RefSeq, Jul 2008] (NCBI Entrez Gene Database, 1645)
Link: http://www.ncbi.nlm.nih.gov/gene/1645
Set type: interacting protein
Association: protein-protein associations from low-throughput or high-throughput protein-protein interaction data
Measurement: association by data aggregation

Genes (399):
AARS1, ABCF1, ACACA, ACLY, ACOT13, ACTBL2, ACTN4, ACTR3, AFDN, AHNAK, AIMP2, ALDH1B1, ALDOA, ALYREF, ANP32B, ANXA1, ANXA2, AP2A1, AP2A2, AP2B1, AP2M1, APOBEC3C, ARF6, ARHGEF1, ARL2,
ARPC3, ARPC4, ATP5F1A, ATP5F1B, ATP5F1C, ATP6V1B2, BAG2, BAG6, BMP2K, BROX, BZW2, C1QBP, CACYBP, CAND1, CAP1, CAPZA1, CAPZB, CBX3, CCT2, CCT4, CCT5, CELF2, CFL1, CKAP5, CLIC2,
CLIC5, CLNS1A, CLTB, CLTC, CNN2, CNOT1, COMMD8, COMT, COPB1, COPE, CORO1B, CORO1C, CPNE1, CPSF6, CPSF7, CSNK2A1, CSNK2B, DAB2, DDX1, DDX18, DDX47, DDX6, DHX15, DHX30, DIAPH1,
DIMT1, DLD, DNAJB1, ECPAS, EEF1B2, EEF2, EFTUD2, EIF2S3, EIF3B, EIF3F, EIF3K, EIF4A1, EIF4H, EIF5, EIF5B, ELAVL1, EMG1, ENO1, EPB41, EPN1, EPS15, ERLIN2, ESYT1, ESYT2, FARSB,
FAU, FDFT1, FEN1, FERMT3, FLNA, FLNB, FLOT1, FLOT2, FN1, FSCN1, FUS, G6PD, GALE, GAR1, GART, GDI2, GLRX3, GLUD1, GMPS, GNAI3, GSTK1, GSTO1, GTPBP4, H1-5, H2AC1,
H2AZ2, H2BC11, H2BC12L, HADHA, HDAC1, HMGA1, HMGB1, HMGB2, HNRNPDL, HNRNPF, HNRNPH2, HNRNPK, HSPA1B, HSPA5, HSPG2, IDI1, IGF2BP3, IGF2R, ILF3, ILK, IMPDH2, IPO4, IPO5, IQGAP1, ITGA4,
ITGA5, ITGAV, ITGB1, KANK2, KARS1, KIDINS220, KPNA2, KPNB1, KRT1, KRT10, KRT18, KRT2, KRT31, KRT5, LASP1, LCP1, LDHA, LDHB, LGALS1, LRBA, LRRC59, LSM12, MACF1, MAP4, MAPK3,
MAPRE1, MCM2, MCM3, MCM6, MDH2, MDN1, MPP1, MRPL13, MRPS23, MRPS28, MRPS34, MRPS6, MRTO4, MSN, MYH10, MYH9, MYL12B, MYL4, MYL6, NAA15, NACA, NAPA, NAPG, NARS1, NAT10,
NCBP1, NDUFA2, NDUFA5, NDUFA9, NDUFS3, NDUFV2, NECAP2, NHP2, NOP58, NPM1, NUCLEOLIN, NUP155, NUP205, NUP210, OLA1, PA2G4, PAFAH1B2, PAICS, PCNA, PDAP1, PDCD10, PDCD5, PDHB, PDIA6, PDLIM5,
PELP1, PFKL, PFKP, PGAM5, PGK1, PHB1, PHGDH, PI4KA, PICALM, PKM, POLR1C, POLR2C, PPID, PPP1CA, PPP2CA, PPP2R1A, PRDX3, PRDX6, PRKCB, PRMT1, PRMT5, PRPF19, PRPF4, PRPS2, PSMA2,
PSMA5, PSMA6, PSMB1, PSMB2, PSMB3, PSMB5, PSMC6, PSMD11, PSMD13, PSMG1, PSMG2, PTGES3, PUF60, QARS, QKI, RAB10, RAB11B, RAB35, RAB5C, RAB7A, RAC1, RAE1, RALY, RAP1B, RAP2B,
RBBP4, RBM12, RBP2, RCC1, RCC2, RNH1, RPA1, RPA2, RPL10A, RPL12, RPL13A, RPL14, RPL15, RPL21, RPL23A, RPL24, RPL27A, RPL28, RPL29, RPL31, RPL35, RPL36, RPL4, RPL5, RPL6,
RPL7, RPL8, RPLP2, RPN1, RPS10, RPS15, RPS16, RPS23, RPS24, RPS25, RPS26, RPS7, RSU1, RTCB, RTRAF, RUVBL2, SAR1A, SCRIB, SEC22B, SEC23B, SEC24C, SEC61B, SEPTIN2, SEPTIN9, SET,
SF1, SF3A3, SF3B1, SIPA1, SLC25A1, SLC3A2, SMAP2, SMCHD1, SNAP23, SND1, SNRNP70, SNRPA, SNRPB, SNRPD3, SNRPE, SNU13, SPTBN1, SRI, SRP14, SRSF1, SRSF3, SRSF9, SSB, SSBP1, ST13,
STIP1, STOM, STON2, STX4, STXBP3, SUB1, SUPT5H, SYNCRIP, TARS1, TFAM, TFRC, TGM2, TK1, TKT, TLN1, TPM3, TPR, TRAP1, TTC9C, TTLL12, TUBB4B, TUBB6, U2AF1, UBC, UBE2L3,
UBE2M, UBE2N, USP15, USP39, VAPA, VASP, VCL, VPS26A, VPS28, VPS35, XPO1, XRCC5, XRCC6, YBX1, YES1, YTHDF2, YWHAB, YWHAE, YWHAG, YWHAH, YWHAQ, YWHAZ, ZW10, ZYX
